Organism: Mus musculus
Source: miEAA, miRWalk GO mature

microRNAs (17):
- mmu-miR-124-3p
- mmu-miR-135a-5p
- mmu-miR-149-5p
- mmu-miR-15a-5p
- mmu-miR-16-5p
- mmu-miR-17-5p
- mmu-miR-19b-3p
- mmu-miR-20a-5p
- mmu-miR-21a-5p
- mmu-miR-24-3p
- mmu-miR-26a-5p
- mmu-miR-297a-5p
- mmu-miR-340-5p
- mmu-miR-362-5p
- mmu-miR-425-5p
- mmu-miR-541-5p
- mmu-miR-9-5p

microRNA set: GO0004867 serine type endopeptidase inhibitor activity
